Compound: WAY-347453
Species: Homo sapiens
Database: Probes & Drugs

Targets (5):
- RORC (RAR related orphan receptor C): biochemical pActivity 5.15
- NPSR1 (neuropeptide S receptor 1): biochemical pActivity 4.9
- ALDH1A1 (aldehyde dehydrogenase 1 family member A1): biochemical pActivity 4.6
- KDM4E (lysine demethylase 4E): biochemical pActivity 4.5
- TGR: biochemical pActivity 5.5
